Organism: Homo sapiens
Source: DisGeNET, all sources
Class: Disease or Syndrome

Score 0.3 or more (1):
POMGNT1

Score 0.1 to 0.3 (5):
- FKTN (fukutin)
- LARGE1 (LARGE xylosyl- and glucuronyltransferase 1)
- POMT1 (protein O-mannosyltransferase 1)
- B4GAT1 (beta-1,4-glucuronyltransferase 1)
- FKRP (fukutin related protein)

Disease: MUSCULAR DYSTROPHY-DYSTROGLYCANOPATHY (CONGENITAL WITH MENTAL RETARDATION), TYPE B, 3
UMLS: C3150412
